Organism: Caenorhabditis elegans
Source: WormBase phenotype annotations

Genes whose perturbation gives this phenotype (46):
- mau-8 (Phosducin domain-containing protein): (allele) WB:WBVar00241256
- aex-4 (t-SNARE protein aex-4): (allele) WB:WBVar00242460
- mpk-1 (Mitogen-activated protein kinase mpk-1): (allele) WBPaper00024311
- egl-38 (Paired box protein 5 homolog): (allele) WBPaper00003719
- itr-1 (Inositol 1,4,5-trisphosphate receptor itr-1): (RNAi) WBPaper00024307
- aex-5 (Endoprotease aex-5): (allele) WB:WBVar00242461
- ric-7 (CRAL-TRIO domain-containing protein;DUF1336 domain-containing protein;uncharacterized protein): (allele) WBPaper00045008
- unc-27 (Troponin I 2): (RNAi) WBPaper00025009
- aex-2 (G-protein coupled receptor aex-2): (allele) WB:WBVar00242453; (allele) WB:WBVar00242628
- din-1 (Daf-12-interacting protein 1): (allele) WBPaper00024451
- sec-23 (Protein transport protein SEC23): (RNAi) WBPaper00006236
- cul-5 (Cullin-5): (allele) WB:WBVar00092911
- aex-6 (small monomeric GTPase): (allele) WB:WBVar00242462
- tni-1 (Troponin I 1): (RNAi) WBPaper00025009
- unc-31 (Calcium-dependent secretion activator): (allele) WBPaper00050555
- flr-4 (Serine/threonine-protein kinase flr-4): (allele) WB:WBVar00242520
- pbo-4 (Na(+)/H(+) exchanger protein 7): (allele) WB:WBVar00242552
- dsc-1 (Homeobox protein dsc-1): (RNAi) WBPaper00026870
- gtl-2 (LSDAT_euk domain-containing protein): (allele) WB:WBVar00250456
- mab-9 (T-box protein 12): (allele) WB:WBVar00143856; (RNAi) WBPaper00003958
- eps-8 (SAM domain-containing protein;SH3 domain-containing protein): (RNAi) WBPaper00024614
- end-1 (GATA-type domain-containing protein): (allele) WBPaper00045008
- F58E10.8: (allele) WBPaper00045008
- lat-1 (Latrophilin-like protein 1): (RNAi) WBPaper00006420
- let-253: (allele) WB:WBVar00089091
- flr-1 (amiloride-sensitive sodium channel family protein): (allele) WB:WBVar00242487
- sur-2 (Mediator of RNA polymerase II transcription subunit 23): (allele) WBPaper00024311
- droe-4 (dietary restriction over expressed): (allele) WBPaper00045008
- hlh-8 (Twist-related protein): (allele) WBPaper00036744; (allele) WBPaper00051023
- egl-8 (1-phosphatidylinositol 4,5-bisphosphate phosphodiesterase;1-phosphatidylinositol 4,5-bisphosphate phosphodiesterase beta egl-8;Phosphoinositide phospholipase C): (allele) WB:WBVar00145050
- peb-1 (FLYWCH-type zinc finger-containing protein peb-1): (RNAi) WBPaper00024643
- mek-2 (Dual specificity mitogen-activated protein kinase kinase mek-2): (allele) WBPaper00024311
- lin-45 (Raf homolog serine/threonine-protein kinase): (allele) WBPaper00024311
- exp-1 (Gamma-aminobutyric acid receptor exp-1): (allele) WB:WBVar00242455
- abtm-1 (ABC transmembrane type-1 domain-containing protein;Iron-sulfur clusters transporter ABCB7, mitochondrial): (RNAi) WBPaper00038292
- aex-1 (C2 domain-containing protein aex-1): (allele) WB:WBVar00242457
- inx-16 (Innexin-16): (RNAi) WBPaper00031001
- aex-3 (MAP kinase-activating death domain protein): (allele) WB:WBVar00000004
- exp-2 (BTB domain-containing protein): (allele) WB:WBVar00242463
- exp-3: (allele) WB:WBVar00090450
- pbo-1 (EF-hand domain-containing protein): (allele) WB:WBVar00242456
- tax-6 (Serine/threonine-protein phosphatase 2B catalytic subunit): (allele) WBPaper00067435
- ten-1 (EGF-like domain-containing protein;Teneurin-1;Tox-GHH domain-containing protein): (RNAi) WBPaper00025239
- ksr-1 (Kinase suppressor of Ras A): (allele) WBPaper00024311
- lin-25 (Protein lin-25): (allele) WBPaper00024311
- tni-3 (Troponin I 3): (RNAi) WBPaper00025009

Phenotype: constipated
Animals exhibit delayed or infrequent passage and/or expulsion of fecal matter.
Identifier: WBPhenotype:0000651
Parent terms: is a defecation variant
